# 16455954-TableS1

Organism: Homo sapiens
Source: Harmonizome dataset GeneSigDB Published Gene Signatures
Set type: PubMedID
Association: gene-PubMedID associations by PubMedID of publication reporting gene signature
Measurement: association by data aggregation

Genes (545):
PLXND1, WDR74, GLT8D1, CDA, PLBD1, ELN, SPAG16, GPR19, MESD, ANKRD13C-DT, THEM6, OCEL1, ACP5, TAP2, LMBRD1, HYAL1, NINJ2, TFAP2C, SLC30A10, TTC13, BCL3, LOX, TANC2, GNL1, IKZF2,
BORCS8-MEF2B, LTK, TP53, CRABP2, PTHLH, PTOV1, RAC1, GHR, VAMP4, NLRC5, TXNIP, UBA2, PODXL, CDH11, ITGB5, ADAM28, NUAK1, DUSP5, AVPR1A, CTNND2, DDX39A, JAM2, BAZ1B, ADIRF, F11R,
ARHGEF3, CFAP298, RWDD1, AOPEP, WNK1, CD47, LRCH3, TNFSF12, HOOK2, MPZL2, PSMB9, KITLG, TCF7L2, DRAM1, KCTD12, RNF113A, BPY2C, CHST3, UGDH, GCLM, KIF26A, DELE1, GFOD1, RASSF1, ACKR3,
DNAAF4, ACTL7B, EMP1, SUZ12, ZNF692, LCN1, RIPOR1, CTSL, ZNF324, ECE1, PKN3, CAPN2, SRSF5, AFG3L2, EPHB4, ASNS, SLC7A11, CALM1, NAALADL1, SEMA3F, TMEM62, TCF21, CPE, FABP2, ADGRG6,
KLF13, PIP4P1, PSMB10, ASAP2, ZNF28, ST6GALNAC1, RCN2, EXOSC6, ZMIZ1, FGF8, ESYT2, GIMAP6, CASP1, PRODH2, EFHC1, GPX3, SLC15A3, NHERF2, ADAMTS4, GNMT, MYOM2, H2AZ2, PROS1, ST3GAL5, DOK4,
MUC13, LTN1, IDS, ATP2B4, VPS45, POU4F3, SP100, TIMP3, KBTBD2, NEK9, RELA, TRIM25, ECM2, VSIR, POMC, PYGM, ANO1, WIZ, FGR, ECT2, SLC8B1, SULF2, ANKRD34C, SOS1, TANC1,
SLC6A6, FRG2C, NECAB1, IPO9, PGM5, GATA2, AP1S2, IFIT3, MTMR3, SNCG, RPL7, ATP8B2, CDS2, ACTN4, POU3F4, UBE2L6, TNFAIP2, TK1, IQGAP2, MYO1C, POF1B, PPIC, CBFA2T3, EPB41L5, SLC3A2,
GOSR2, CTSH, ZC3H13, RAMP2, CCDC69, FLT3LG, ZNF770, MAP4K4, APLNR, NOS3, FBLN2, NADK, NPTN, CKB, PCMTD2, COG7, LRIG2, XAF1, LINC01590, TSPAN7, FAM107A, TMBIM6, CMKLR1, DUSP7, ERG,
JAG1, MALL, C14orf132, S100A6, KLF2, HSPA1B, ASPM, VWF, EYA4, ARRB1, GALR3, DNASE1L1, MKNK2, EMP3, INPP1, BSG, BST1, STXBP1, CD68, MVP, CSN3, IFNAR1, FOXP1, DDX50, RRAGD,
EIF4EBP3, OGDH, ZBTB48, NIPAL3, NASP, PI16, CT45A1, ID1, ARPC1B, CCL22, RAPGEF3, AKAP1, ZFYVE21, KIF1B, LMNA, KLK10, SMAGP, MAPK9, CPN1, ALCAM, CDON, BTG2, THBD, NAB1, ALDH1A2,
CCND3, KCNN4, HEXA, MOV10, AQP3, MUC3A, EGFL7, TIMP1, ULK4, ACAD11, LFNG, CREBBP, TINAGL1, RAMP3, HPCAL1, SPINK13, ABI3BP, STXBP5L, KLF3, TMOD1, RASL10A, PTPRA, STK3, CAT, MELTF,
KIFAP3, TMEM106B, WDR75, NDRG1, AMBN, NCAPH2, SMG9, SYNPO, CSF2RB, RRAS, ATP6V0A2, PMPCB, IFIT5, STOM, NET1, PON2, IGF2R, NFKBIA, ZFYVE28, ANXA7, PARD6A, AQP1, PTPRJ, HHLA2, TXN,
LMO4, IGF2, SDK2, AKR1C4, SPINT1, ITM2A, SLITRK3, CNGA1, SLC22A7, SIDT2, DDX31, CD55, OPCML, IGFBP5, CARM1, PLEC, ASAH2, SFTPD, RETREG1, MEF2D, TRIM36, DOC2B, NAGA, PAPSS2, SLCO2A1,
PLPP3, SOCS5, ANXA3, MEOX1, EPC2, CAMK2B, RBL1, NQO1, NUP160, TBR1, IGSF9B, COL6A3, PDE7A, DHH, APOE, CCN3, DENND2D, COL5A2, ASIP, IL1R1, SLC35F6, ZNF687, CNBP, CCR8, KCNQ5,
GUCY1A1, C1R, ANK2, CCN6, USP16, PHTF1, PLAAT3, EEF1A1, PALLD, GGCT, C2, CYP1B1, PMP22, IL18BP, LMCD1, KLHL42, MAGI3, ELOVL1, APOL1, PTPRS, CPVL, ANXA4, IL33R, CYLD, ADAM8,
PTTG1IP, ICAM4, BTK, MANBA, HCST, DUSP22, NCEH1, AFDN, SENP1, ABCB6, HCFC1R1, EVX1, C1orf115, RALGAPA2, SOX13, PTPN20, PALM, MARCHF2, SLC35A1, SYCP1, PTGDS, GPR137B, ENTPD1, GSE1, C19orf33,
ABCG2, ZFAT, PLS3, KYAT1, PTGIS, SCN1B, PIP4K2C, LRRFIP1, FGFR3, ADAM19, CEBPD, TLR6, SULF1, TCN2, TMX2, RASL12, PDLIM4, BHLHE40, GLUD1, SEPTIN9, EPAS1, DISC1, HPSE, DUSP3, LIMS2,
NFRKB, OSMR, BMP1, PHOX2A, E2F8, LGALS4, TYMP, LIMK2, SLC16A2, CREB3L1, ZNF212, PCGF2, CNOT8, PTPRG, CANT1, TNXB, HGF, LGALS9, EIPR1, DAPK1, PLA1A, ITLN1, PSMD10, ABI3, PCDHGC3,
NSUN2, OBSCN, KDM4C, SH3BGRL3, SLC35D2, WWP2, ADAMTS9, LTC4S, SULT1A1, ZNF214, TPP1, MARCHF6, ATP6AP1, SH3BP2, TSPAN2, PERP, SLC15A2, EMP2, ITGA9, GSR, ITGB4, LYNX1, QTGAL, GJC2, DLL1,
CIAO1, SERPINB1, BRME1, AURKB, BCAT1, RIOK3, GXYLT1, HYAL2, OBSL1, TREM2, TLN2, TSPAN9, CDC25B, ALMS1, MYOF, KCTD15, TNFRSF17, YAF2, HPCA, LMO7, PEA15, NDUFA8, CD320, IGFBP6, FMR1,
SLC35E1, CASKIN2, PLLP, ARHGAP23, SLC12A1, MRAS, MCM9, COQ4, STX7, BCL11B, NDUFB5, CHST8, NPDC1, RAD50, ALOXE3, GRN, CEP83, DDR2, ATP2A3, ANKUB1, SLC48A1, FGF18, CD248, DST, ADCY4,
C19orf12, RNF125, TTC22, MMP28, SDC1, SEMA5A, ADAM15, ILRUN, GBA2, TNFAIP6, IRF1, C1QTNF5, YBX3, ERMP1, OAZ3, SLC67A1, ECM1, FOXM1, ACVRL1, PHF2

Study: PMID:16455954
Link: http://genesigdb.org/genesigdb/signaturedetail.jsp?signatureId=16455954-TableS1
